# AC093484.4

Organism: Homo sapiens
Source: miEAA, NPInter precursor

microRNAs (2):
hsa-mir-107 hsa-mir-6838
